TTC39A
Homo sapiens, miEAA, miRTarBase mature

microRNAs (11):
- hsa-miR-1292-3p
- hsa-miR-424-5p
- hsa-miR-4252
- hsa-miR-4299
- hsa-miR-4793-3p
- hsa-miR-508-5p
- hsa-miR-6512-3p
- hsa-miR-6720-5p
- hsa-miR-6849-3p
- hsa-miR-766-3p
- hsa-miR-7703
